Organism: Homo sapiens
Source: Enrichr library MAGMA Drugs and Diseases
Set type: genes mapped to variants associated with a trait
Resource: https://github.com/nybell/drugsets/tree/main/DATA/GENESETS

Genes (13):
- CYP1A2 (cytochrome P450 family 1 subfamily A member 2)
- CACNG1 (calcium voltage-gated channel auxiliary subunit gamma 1)
- KCNA5 (potassium voltage-gated channel subfamily A member 5)
- CYP2C9 (cytochrome P450 family 2 subfamily C member 9)
- PLCD3 (phospholipase C delta 3)
- ABCB1 (ATP binding cassette subfamily B member 1)
- CACNA2D1 (calcium voltage-gated channel auxiliary subunit alpha2delta 1)
- CYP3A4 (cytochrome P450 family 3 subfamily A member 4)
- CYP2D6 (cytochrome P450 family 2 subfamily D member 6 (gene/pseudogene))
- CYP2C19 (cytochrome P450 family 2 subfamily C member 19)
- HTR3A (5-hydroxytryptamine receptor 3A)
- CACNA1S (calcium voltage-gated channel subunit alpha1 S)
- CACNA1C (calcium voltage-gated channel subunit alpha1 C)

Gene set: ATC Code C08D
